Organism: Homo sapiens
Source: ChEA3 tissue library, ovary
Content: genes co-expressed with the factor in samples of this tissue

Co-expressed genes (300):
COL2A1, VRTN, ROR2, PCDH8, FOXD4, CMTM5, TMEM132E, ARX, LRRC4B, EXOC3L1, GRK1, ALX4, NRXN2, FOXP4, FOXD4L1, C1QL4, SLIT1, HES3, ZNF786, SEMA3G, TCF7L1, MAG, KCNC1, PKDCC, VAT1L,
KRABD3, MXRA5Y, GPRC5B, CCDC78, MAFIP, SLC7A3, VASN, CER1, HOXD11, GET1P1, ZNF282, RP11-640N20.9, OTX2, POU5F1, LIN28A, WNT8A, RP13-395E19.2, PMEL, RCOR2, VWFP1, FLRT1, AC005336.5, RPL5P7, ST8SIA2, RP11-335E8.1,
RHBDL1, C1QTNF4, RP11-49P4.7, RP11-697E2.12, RP11-496I2.7, RAX2, TRIL, CENPVL3, AP000344.4, ZNF212, FGFR1, GPR20, PCDHA2, ZNF703, LRRTM1, TPBGL, ZNF205, SPSB3, ARMC5, SLC7A8, RBMXL3, PCDHA1, CTNNA2, GPC3, AC009336.19,
TELO2, CHRNA1, TUBB2B, CD248, ZNF648, SPSB4, RP11-736N17.11, PAX2, ADRA1D, VAX2, TEDC2, AL034550.1, ZIC2, RP11-241F15.9, PPY2P, KCNG3, GHRH, SSPOP, CASKIN1, CHTF18, PCDHB18P, TMEM121B, SCARF2, DNAAF5, DIO3,
NAA60, PYY, MLST8, ALK, PRRT4, GDF5, RTN4R, RP11-100G15.7, DPYSL4, PDK2, KCP, GOLGA2P8, ZBTB12, MAPK8IP3, RP11-486M3.3, GARS1P1, CPXM1, H3C6, RP1-137F1.3, PRTG, NOTCH3, ZNF425, GPR45, SLC18A3, XKR8,
PFN3, EBLN1, ISYNA1, OR7E31P, SNHG33, HS6ST1P1, TSC2, SALL2, NT5DC2, FGFBP3, INTS1, PNMA8B, TTYH3, IGLL1, WDR6, CCDC71, LLGL1, RP1-302G2.5, WNT10B, TNRC18, AC009517.2, KCNH2, SLC60A1, NTN3, KCND3,
ASB12, DTX1, DVL3, GLI2, USH1G, AC112497.1, OAF, AC012358.4, RP11-83M16.4, SCN5A, RP11-460E7.8, BCAN, ZSCAN10, PDZD4, NR5A1, CYP26B1, AC092162.2, GLIS2, APBB1, PDIA4, LRIG1, ENHO, VN1R25P, ART5, SOST,
GFRA3, PCDHA7, MATN4, FAM181A, TSSK2, ZNF598, RP11-613H2.1, DNASE1L2, TMEM108, NELFB, FIGNL2, BTBD17, RP11-293B20.2, FAM171A2, RAB40C, EDNRB, GBX2, ESPNL, PRL, JAM3, TECPR2, ONECUT2, PAMR1, HOXD13, FOXG1,
ARHGEF25, ZIC4, TRIM71, RP4-539M6.18, E4F1, GYG2, KARS1P2, NHLRC4, HOXD9, FZD7, TUBB2A, CCDC136, MLN, RP11-318G8.1, MAGEL2, RP4-800G7.2, GPR162, MEX3A, YAP1P2, CTBP2P8, TAC3, TCEA2, RP11-132A1.6, GOLGA2P7, RP11-29O6.2,
ADAMTS10, RNF157, ARHGEF40, WDR86, NRGN, RP11-215D10.1, GPR61, TEX13B, DUX4L33, BRAT1, NELL1, GABBR1, SOX2, OCSTAMP, FOXO3B, TMEM132A, FUS, LA16C-306E5.2, TCF3, NTHL1, GRM4, AC007389.1, TLN2, TTYH2, MED12,
EFNB3, TBL3, PCDHB12, SPATA25, CGB1, SEPHS1P4, KATNB1, RP11-66N11.6, KIRREL3, CHRNG, LHX1, HNRNPA3, CDIP1, KCNF1, ARHGEF17, RP11-795J1.2, GS1-111G14.1, WDR24, PHC1P1, NGFR, ITGA7, CPNE6, NMRK2, ATP2B3, RIPPLY1,
ARHGEF4, CLIP3, SIX6, XAB2, RAB11B, P3H3, CENPVL1, RP11-141O19.1, NRTN, RP11-69A21.2, KCNA5, RP11-291O7.1, ZBTB45P1, CTB-14A14.1, CTD-2302A16.2, JPH4, GPR148, MAMLD1, HOXD10, ZCCHC3, RP11-85L21.5, CICP7, RP11-496I2.4, NALF2, ZDHHC20P3

Transcription factor: SOX21 (SRY-box transcription factor 21)
